Organism: Homo sapiens
Source: Harmonizome dataset Pathway Commons Protein-Protein Interactions
Set type: interacting protein
Association: protein-protein associations from low-throughput or high-throughput protein-protein interaction data
Measurement: association by data aggregation

Genes (8):
CCR4, CRYAB, CCL19, HERC3, GCLC, GRK6, DPP4, VCAM1

Gene set: CCL22
chemokine (C-C motif) ligand 22. This antimicrobial gene is one of several Cys-Cys (CC) cytokine genes clustered on the q arm of chromosome 16. Cytokines are a family of secreted proteins involved in immunoregulatory and inflammatory processes. The CC cytokines are proteins characterized by two adjacent cysteines. The cytokine encoded by this gene displays chemotactic activity for monocytes, dendritic cells, natural killer cells and for chronically activated T lymphocytes. It also displays a mild activity for primary activated T lymphocytes and has no chemoattractant activity for neutrophils, eosinophils and resting T lymphocytes. The product of this gene binds to chemokine receptor CCR4. This chemokine may play a role in the trafficking of activated T lymphocytes to inflammatory sites and other aspects of activated T lymphocyte physiology. [provided by RefSeq, Sep 2014] (NCBI Entrez Gene Database, 6367)
Link: http://www.ncbi.nlm.nih.gov/gene/6367
